Organism: Xenopus tropicalis
Source: Alliance of Genome Resources disease annotations
Evidence codes: IEA electronic annotation

Associated genes (15):
- bcl2l2 (BCL2-like 2): marker via orthology, IEA based on Bcl2l2 (Rno)
- cat (catalase, gene 1): marker via orthology, IEA based on CAT (Hsa)
- cat.2 (catalase, gene 2): marker via orthology, IEA based on CAT (Hsa)
- cat.3 (catalase, gene 3): marker via orthology, IEA based on CAT (Hsa)
- eln1 (tropoelastin 1): marker via orthology, IEA based on ELN (Hsa)
- fgf2 (fibroblast growth factor 2): marker via orthology, IEA based on FGF2 (Hsa)
- gstm1 (glutathione S-transferase mu 1): implicated via orthology, IEA based on GSTM1 (Hsa)
- kdr (kinase insert domain receptor): marker via orthology, IEA based on KDR (Hsa)
- mmp2 (matrix metallopeptidase 2): implicated via orthology, IEA based on MMP2 (Hsa)
- mmp9.2 (matrix metallopeptidase 9 gene 2): marker via orthology, IEA based on MMP9 (Hsa)
- ogg1 (8-oxoguanine DNA glycosylase): implicated via orthology, IEA based on OGG1 (Hsa)
- pecam1 (platelet and endothelial cell adhesion molecule 1): marker via orthology, IEA based on PECAM1 (Hsa)
- tp53 (tumor protein p53): marker via orthology, IEA based on TP53 (Hsa)
- vegfa (vascular endothelial growth factor A): marker via orthology, IEA based on VEGFA (Hsa)
- vegfb (vascular endothelial growth factor B): marker via orthology, IEA based on VEGFA (Hsa)

Disease: pterygium
A corneal disease that is characterized by a triangular tissue growth located in cornea of the eye that is the result of collagen degeneration and fibrovascular proliferation.
Identifier: DOID:0002116
Synonyms: pterygiums; surfer's eye
Parent terms: is a corneal disease
